Wnt protein secretion (GO:0061355)
Homo sapiens, miEAA, GO Annotations indirect mature

microRNAs (20):
hsa-let-7b-5p hsa-miR-1-3p hsa-miR-124-3p hsa-miR-147a hsa-miR-186-5p hsa-miR-2113 hsa-miR-26b-5p hsa-miR-331-5p hsa-miR-3650 hsa-miR-3682-3p hsa-miR-4455 hsa-miR-4678 hsa-miR-5010-3p hsa-miR-574-5p hsa-miR-6134 hsa-miR-6793-3p hsa-miR-6818-5p hsa-miR-6867-5p hsa-miR-7854-3p hsa-miR-8070
